Organism: Mus musculus (genes given as human orthologs)
Source: Harmonizome dataset Allen Brain Atlas Adult Mouse Brain Tissue Gene Expression Profiles
Set type: tissue
Association: gene-tissue associations by differential expression of gene across tissues
Measurement: gene expression by in situ hybridization

High expression (419):
DNAH8, CAVIN4, OR52I2, RNASEH2B, MBOAT1, GBP6, LBR, DCLRE1C, AIRIM, PHEX, ZBTB6, PRMT7, DUSP12, ACTRT3, DDX4, SNTG2, PTP4A2, PPIF, ZNF334, METTL15, GDPD1, APOC4, ELF2, MRGPRF, OTOP3,
PABPC4L, ZNF580, IL38, GRP, TMEM45B, ZNF502, WDR38, EIF3L, HSF2BP, RIBC1, THOC1, OR4K5, DMRT1, TSHB, CAMSAP1, RNASE10, FAM89A, TXK, ST3GAL6, CAPRIN2, MMGT1, RHBDL2, TMEM212, HES3, PARD6A,
TSPO2, SUSD5, TCEAL7, NID1, UNC45B, TTPA, MYCL, CLPTM1L, MEX3C, GPR141, UGT3A1, RUNDC3B, ABO, UPK1A, C2CD3, AWAT2, CLEC14A, STK33, CCDC182, UPF3B, NOTCH3, PTH2R, RINT1, MAP3K14, RIPK1,
CD300LG, TEDDM1, LPO, ZNF420, KRT79, ZNF692, VWCE, C15orf40, AP1G2, IGF2, KIRREL1, HEPHL1, HP, ATR, TKTL2, NSMCE2, NAPSA, ILDR1, SLC38A11, SELENBP1, NELL1, FCHSD1, TMEM216, NT5C2, SLC22A25,
UBE3D, RUMY1, SFTPD, MOS, ABCA6, MFNG, SEMA3F, GNAT1, ZNF667, GFOD2, AP2M1, TMEM258, APOA1, OSER1, NR2E3, DPY19L4, SARS2, SLC13A3, PQBP1, PIGN, SPMIP5, SDHAF2, CENATAC, DLEC1, ABCC8,
PDCD2L, BARX1, DSG4, NOP58, ANKRD16, PGM5, SNX4, AIFM1, CDK1, SLC10A6, FBN1, GAL3ST4, OARD1, ATP2C2, CFAP20DC, RECQL, UTP11, NFKBIL1, AP1M2, SLC30A1, NLRP4, ATM, TTC21B, EDN1, LYG2,
C1orf56, BRI3BP, IL12RB2, CST8, LRRC19, FNDC3B, PAX5, NFYC, IRAK4, TCF7L1, STX5, TMC5, GPR151, SHD, BTBD6, ZPLD1, CHST14, ANKIB1, MSS51, IL33R, ADCY10, BLM, SBK3, FOXR2, DKK1,
TRMT10B, IL18R1, VWDE, TERF2IP, NHLRC3, GLYAT, SERPINA7, SYAP1, GMDS, PDE3B, ZNF710, LIPI, UNC13C, SERPINB4, NIPAL1, TNNI2, C5orf46, HEPH, UGT1A1, ARSK, DIAPH3, TMEM263, SLC2A8, UBXN2A, SPATA4,
VASH2, TEX56P, SFMBT1, OR4D5, GPR119, PTOV1, TLL1, PAQR5, PROS1, INKA1, VWF, TIFA, OR51F2, FKBP10, PHAF1, C7, SLAIN2, KCNJ11, ACKR5, ERH, UGT1A4, TRPA1, UCP1, DESI1, SRFBP1,
CENPC, IGHMBP2, TRMT13, TMEM267, IRF6, MYL9, SPATS1, CTSF, RASL12, TMEM82, METTL13, HIRIP3, CBY1, ARHGAP30, MCM5, DSCC1, WNK4, TRPM1, PBK, LRRC8E, TRIM68, ZMAT1, MCM2, KCNK6, LOC100506944,
NIM1K, SOCS4, PNCK, TUBD1, REEP3, LRRC39, KCNK15, OS9, TIFAB, OSMR, CTRC, SERPINB12, ARFGEF2, POP7, ADAMTS7, OPALIN, BRF2, H2AJ, TOR1B, CCDC70, PIGH, NOC4L, WNT3A, NIBAN2, GRXCR1,
SMARCA4, NINJ2, CDX4, FIGNL1, COPG1, SMOC1, ATP2C1, CDH4, PHF12, OR5I1, FOXC1, POU3F2, LAS1L, CSRP1, SASH3, HSF5, SEMA5B, FAM227B, DESI2, CYP3A7, GK5, TMEM171, NUDT17, MRPL44, VPS18,
AZI2, HOXC11, LRIG3, AGXT2, STOML3, FLI1, UMPS, GJA5, C1orf185, CXCL12, SLC24A1, TMEM240, BCHE, PPP3R2, MCUB, FBLN1, BPIFB3, IFRD2, DCTD, ARSI, ANGPTL3, GLI2, SLC43A1, PGF, CTPS1,
MINPP1, SMC4, C10orf71, SYPL2, ART1, SLC22A12, EVI2A, MECOM, IHH, RASIP1, SLC25A26, NUP37, COL24A1, CLVS2, NXNL2, SNAI3, ARHGEF10, SPATA46, NID2, MFSD2B, OR4K2, CCDC154, FER1L5, RHOH, LY6G5C,
NR1H4, NRL, DRD5, NUP42, S1PR2, NEDD1, GIGYF2, CLDND2, RALGDS, BUD23, SLC30A8, BCL2L15, RGR, IL10, ASPG, PTHLH, STYK1, TNF, KLHL24, KRTCAP3, KLRB1, NOXRED1, MICALL2, UPP1, TNKS,
NADK2, PRSS37, PRDM6, DDX24, CDC37, LPAR6, RTKN, EPOR, VPS50, GCAT, GMNC, TMEM120A, SYCP1, TGFBR1, ACER2, SLC35E1, TMEM26, FGF20, TSKS, RNASEH2C, ADCY7, TAF3, PBLD, CLDN19, ERAS,
HTR2C, RPAIN, PCGF3, WDR11, TGIF2, SAMD4A, ASIC4, SHROOM4, APBB1IP, GIP, TEX36, EYA2, HTR2B, HELB, AQP8, SIN3A, CETN1, DDR2, CCR9

Low expression (505):
TXLNG, TIGD4, SPMAP2L, MGAM, HOXB1, SRL, KPNA7, DDX3Y, FILIP1, CD72, EXOC5, NEUROG2, LIMD1, MFRP, SLC24A4, BOC, TM7SF2, PARP4, XRRA1, CSNK1G3, ZNF408, GALC, UTP25, STX11, METTL4,
RNF186, SLC30A4, TPP2, LIPH, LMF1, ZFC3H1, BYSL, TEX261, ASTE1, OR4N5, MSH4, P2RX2, MYCBP, DLGAP5, MIER2, QTGAL, KRT71, YES1, EBPL, RNF19B, IGSF5, SHPK, GRIK4, PHOX2A, ZBED3,
C12orf60, FREM1, TP53I13, BRIP1, CKAP2L, CCDC180, PIGF, GNAI3, HIVEP3, EIF2S1, TUT4, RHOC, CSN2, TMEM121, LRRC73, FMNL3, B3GALT1, KRT17, CFAP58, PPP1R2, SLC16A10, DNM2, TLX2, STX3, MATCAP1,
FSCN3, STAG2, METTL23, FAM170A, POLL, DTWD1, FAM169A, PRSS38, CCL3L3, CHMP2B, QRICH1, ADAMTS6, PADI1, MSL2, ENGASE, ORC5, SH3BGRL, VEPH1, SRPK3, RASA2, HOXD13, CEP152, SEC22A, THADA, C1orf74,
TMEM266, HOXA2, DNAH6, ELF3, CCDC185, ZNF208, NDUFA7, PGGT1B, HDAC4, CMPK1, PCDHGB6, CRYBG2, VEGFD, HOXB3, KLHL32, LY6G6C, GTF3A, ING2, AVPR1A, ATF6, KCNB2, LEMD3, CELA2A, TRARG1, SDR42E1,
OR1L6, PSMD8, DUSP4, RNF38, XKR5, ABHD14A, OR9Q1, AMBP, RIOX2, NLRP9, CATSPER1, BIRC5, DUSP9, SPMIP10, TMTC1, PILRB, UCP2, PAX4, CALR3, APEX2, STK17B, USP53, PLAAT5, SMG8, RBM15,
NANOS2, FHAD1, GALNT7, OR1S1, VRTN, HPDL, SPATA13, ALKBH4, ARMCX5, LRRC8D, LDLRAD4, NFAM1, FAM161A, TCOF1, ALPK3, MRPS23, NOTCH4, ME2, ALDH1B1, SRSF9, PCDHB5, LRRC46, SLC35F6, IL2RA, COLEC11,
FAM53C, COL20A1, NPHS1, ASB14, TIGD3, RPUSD4, TYSND1, KRT28, RIPK3, ALPK2, CDCA7, ADGRF2P, FSIP1, CLN6, WDR74, SHCBP1L, FMN1, CETN3, TBX6, KIF17, TECTA, KXD1, GGCX, BPIFA2, AKR1B1,
TAS2R38, TXNDC15, PAK6, GHRH, DEPDC7, TRMT61A, FARP1, THUMPD2, ADGRG3, PSEN2, LY6D, TTK, IHO1, MBD2, C22orf23, MTO1, DMBT1, BARX2, EPPIN, ZCCHC3, FBXL13, CCDC122, TBX3, MIA2, DNAL1,
BCLAF3, ACBD4, PIKFYVE, COL5A3, C10orf90, CLEC16A, CEP20, DDX11, ACTL6A, MFSD12, PTGS2, FAM117A, EPS8L1, UBE2E1, TEKT4, ASB4, SNRNP35, FUT4, ABHD2, RPL35, ITPKC, RPS13, GREB1L, RAG2, VIPR2,
COL6A6, MED10, PALMD, RB1CC1, TEX35, PDE6H, ENTPD5, MAOA, AP1AR, CATSPER3, TLR9, CDC73, SPMIP8, TBXT, CHIT1, ZDHHC24, PCDH9, SH3PXD2A, LACTB, IL4, MSRB3, RGS18, SHLD1, KDM5D, LSG1,
BBS1, DUSP2, SRSF11, MARCO, PHETA2, CEP89, PLA2G2F, BICC1, PCIF1, DNAI2, ERICH3, BIN3, ASIC5, SMAD4, SOX6, VMA22, CPA5, EXTL3, CTDP1, SYCE1, CLEC4A, GIMAP4, UTF1, ANKRD45, SPRTN,
GSTM2, MRPL50, RABGAP1L, RIN3, STPG3, PRSS42P, XKR9, PROK2, TOR2A, TRAPPC3L, VPS4B, TCTN2, ARAP2, HM13, UBA7, C9orf85, CWH43, IPO5, METTL18, RHBDD1, MXD3, DUSP14, SLC1A7, CDC14A, C20orf96,
DPY19L1, MIER3, POLR3E, CHRNB1, THNSL2, THEM4, LZTS1, NRM, DNAJB7, DEFB116, B3GAT3, IFT140, PPP4R3B, RALGAPB, TUBB1, COQ8B, KRT82, NSUN6, EFCAB11, LYPD3, TADA2B, PUSL1, TNFRSF10A, THRB, SPATA25,
CDCA4, MYLK3, ACOT9, ZNF879, MAP9, GJD4, KRTCAP2, NCOR1, GADD45B, POLR1B, ACADM, KIF26A, CFAP299, PGR, SCGB3A2, DNASE1L1, ATG12, INO80D, ATAD2B, PSMG2, CABYR, MYCT1, SPECC1L, NOTUM, HSD17B10,
MAMSTR, PDCD6, ZNF394, SLC35D1, KRT73, BOLA1, XPNPEP1, DHX40, RSPH14, MRPS25, ALPG, RD3, ROCK1, TPH1, FSD2, SPAG6, BLVRB, DAND5, SLC25A31, DRAM1, HAUS4, RGSL1, ATG7, LOC100129924, NR2C2AP,
PEX7, OR5J2, SFRP4, KDM4D, RBKS, VPS29, DIP2C, METTL21C, ACTBL2, FAM162B, PIGK, AGBL1, ARMH1, DDIT4L, FABP3, CYB561D2, PHF21B, DTL, ZW10, HACL1, GC, QRICH2, WNT16, BATF2, CCDC90B,
KCTD20, SLC5A9, METTL9, MINDY1, ZNF251, ZSCAN30, CLYBL, PHYKPL, CSPP1, PCSK9, SIT1, TNFRSF11B, LAT2, MDC1, NAGLU, TYW3, GEMIN5, RAB5IF, DHRS9, SLA2, MMP1, CAMKK2, KLHL15, IL36A, MIDN,
DNAJA4, ZNF560, WASF1, XPC, GINS1, ABL2, LRCH1, HAPSTR1, OR4D6, ABHD6, ELAVL1, SLC7A8, ALKBH1, TAS2R41, HSF2, C16orf86, AASDH, MYRIP, EVI2B, RIIAD1, TRMT11, GPR6, ZNF260, ZNF518A, H1-3,
ROS1, EPHA2, CCDC38, C1orf146, MOSPD2, IL21R, PCDHB1, ZNF628, HBP1, PPP1R10, IDH1, RFC1, MALL, CA1, CCDC42, TMEM209, PIERCE1, GSX1, MARS2, TOGARAM2, FDXR, ADAMTS15, SRBD1, CHAF1B, LRRC43,
CASC3, RNF41, GPRC5A, BIRC3, FEZF1

Gene set: reticular formation of p1Lim
